epidermal appendage tumor
Mus musculus, Rat Genome Database disease ontology annotations

Identifier: DOID:2433
Synonyms: neoplasm of skin with adnexal differentiation; neoplasm of the skin appendage; skin appendage tumour
Parent terms: is a skin benign neoplasm
Evidence codes: IAGP association of genotype and phenotype

Genes annotated directly (1):
- Tmem207 (transmembrane protein 207): IAGP from MouseDO
